Organism: Homo sapiens
Source: GenCC gene-disease validity submissions

Genes (1):
- FIGLA (folliculogenesis specific bHLH transcription factor): moderate (autosomal dominant, Ambry Genetics); limited (unknown, Labcorp Genetics (formerly Invitae)) PMID:135154 PMID:246786; moderate (autosomal dominant, PanelApp Australia) PMID:18499083 PMID:25314148; strong (autosomal recessive, PanelApp Australia) PMID:18499083 PMID:25314148

Disease: premature ovarian failure 6
Identifier: MONDO:0012861
